ZNF316 (zinc finger protein 316) (part 2 of 2)
Homo sapiens, TFLink, small- and large-scale evidence

Targets, continued:
MRPS21, MRPS22, MRPS25, MRPS27, MRRF, MRTFA, MSANTD3, MSC, MSI2, MSN, MSRA, MSRB1, MSX1, MT1E, MT2A, MTA3, MTCL2, MTCP1, MTERF2, MTG2, MTHFD1L, MTHFD2L, MTHFSD, MTIF3, MTMR2,
MTMR3, MTMR4, MTREX, MTRFR, MTRNR2L8, MTRR, MYBPHL, MYEOV, MYG1, MYH14, MYH15, MYH3, MYH7B, MYH9, MYL1, MYL12B, MYLK, MYLK2, MYLK3, MYO15B, MYO16, MYO1A, MYO5B, MYO5C, MYO6,
MYO7B, MYO9A, MYO9B, MYOCOS, MYOM2, MYOM3, MYOT, MYPN, MZT1, NAA10, NAA16, NAB2, NADK, NADK2, NADSYN1, NANOS3, NAP1L1, NAP1L2, NAP1L4, NAPA, NARS2, NAT10, NAXE, NBEAL1, NBEAL2,
NBN, NCAM1, NCAN, NCAPD2, NCAPD3, NCAPG2, NCAPH2, NCBP2, NCBP3, NCKAP1L, NCLN, NCOA2, NCOA3, NCOA7, NCOR1, NCSTN, NDRG4, NDUFA3, NDUFAF4, NDUFAF5, NDUFB5, NDUFB6, NDUFB9, NDUFS8, NECAB2,
NECAP2, NECTIN2, NEDD1, NEDD4L, NEK11, NEK4, NEK5, NEK6, NEK7, NELFA, NELFE, NETO2, NEURL1, NF1, NFASC, NFATC2, NFATC3, NFE2L1, NFE2L2, NFE2L3, NFIA, NFKBIB, NFYC, NGLY1, NHERF2,
NHLRC2, NHSL2, NIBAN1, NICOL1, NID2, NIFK, NINJ1, NINJ2, NIPAL1, NIPSNAP2, NIT2, NKAIN4, NKAPD1, NKD2, NKIRAS1, NKIRAS2, NKPD1, NKX2-3, NLRC5, NLRP11, NLRP4, NME7, NME8, NMT2, NNMT,
NNT, NOD1, NOL11, NOL3, NOL4L, NOL8, NOS3, NOSIP, NOSTRIN, NOTCH4, NOX5, NPAT, NPHP3, NPL, NPPB, NQO1, NR1I2, NR2C1, NR3C2, NR4A1, NR6A1, NRCAM, NRDC, NREP, NRG4,
NRN1L, NRSN2, NSA2, NSD2, NSMAF, NSMCE2, NSUN2, NSUN6, NT5C2, NT5M, NUBP1, NUBPL, NUCB2, NUDC, NUDT5, NUF2, NUFIP2, NUMA1, NUMBL, NUP155, NUP210, NUP214, NUP42, NUP43, NUP54,
NUP98, NUTM2F, NVL, NXF1, NXPE1, NXPE3, NYX, OAS2, OAT, OAZ3, ODAD4, OFCC1, OGDH, OGFOD2, OGT, OLA1, OLAH, OMA1, ONECUT2, OPA1, OPN3, OR10A4, OR10H4, OR10S1, OR10X1,
OR11H6, OR1L4, OR1L8, OR2B6, OR2F2, OR4K17, OR4K2, OR4X1, OR56A5, OR5K3, OR5T1, OR8A1, ORAI3, ORC3, OS9, OSBP2, OSBPL3, OSBPL8, OSBPL9, OSCP1, OSGEP, OSGIN1, OTUD6B, OTUD7A, OTULIN,
OTX1, OVCH2, OXCT1, OXR1, OXSM, P2RY1, P2RY12, P2RY6, P3H3, P4HA1, PAAF1, PABIR3, PABPC4, PACSIN2, PADI4, PAICS, PAIP2B, PAK1, PAK6, PANK1, PANX2, PAOX, PAPLN, PAPOLA, PAPSS2,
PAQR5, PARD3, PARD3B, PARG, PARN, PARP14, PARP4, PARVB, PATJ, PATL1, PAX6, PAX9, PAXBP1, PAXX, PBLD, PBRM1, PBX1, PC, PCBD2, PCBP3, PCDH12, PCDH9, PCDHB16, PCED1B, PCGF3,
PCGF5, PCID2, PCIF1, PCK1, PCLO, PCM1, PCMT1, PCMTD2, PCNP, PCNX4, PCOLCE, PCOLCE2, PCSK6, PCSK7, PCTP, PCYOX1L, PCYT1A, PCYT1B, PDCD10, PDCD6, PDCL, PDE11A, PDE1C, PDE4A, PDE4D,
PDE6D, PDE7A, PDGFB, PDGFRB, PDHX, PDIA5, PDIA6, PDLIM2, PDS5B, PDXK, PDZD2, PEAK1, PEDS1, PEDS1-UBE2V1, PELI3, PER1, PER3, PERM1, PES1, PEX6, PFDN5, PFN2, PGAP1, PGAP6, PGBD1,
PGCKA1, PGPEP1L, PHB2, PHC3, PHF12, PHF19, PHF20, PHF21A, PHF3, PHKB, PHKG1, PHLDA2, PHOSPHO2, PHTF2, PHYHD1, PI4K2A, PI4KA, PIAS2, PIAS4, PIEZO1, PIGB, PIGF, PIGH, PIGN, PIGQ,
PIH1D2, PIK3AP1, PIK3C2G, PIK3C3, PIK3CB, PIK3R1, PILRB, PINX1, PIP4K2A, PIP4P1, PIPOX, PIR, PISD, PITHD1, PITPNM1, PITPNM2, PITX2, PIWIL4, PJVK, PKD1L2, PKD2L2, PKIG, PKM, PLA2G4C, PLA2G6,
PLA2R1, PLAA, PLAAT3, PLAGL1, PLAGL2, PLCG2, PLCL2, PLD2, PLD3, PLEC, PLEKHA4, PLEKHB2, PLEKHG1, PLEKHJ1, PLEKHM1, PLEKHM3, PLIN1, PLN, PLOD2, PLOD3, PLPP1, PLPP3, PLPP5, PLPPR2, PLRG1,
PLSCR3, PLSCR4, PLSCR5, PLTP, PLXDC1, PLXNA1, PM20D1, PMFBP1, PMM1, PNKD, PNLIP, PNPLA1, PNPLA7, POC1B, POC1B-GALNT4, POC5, POFUT4, POGK, POGLUT3, POGZ, POLB, POLD1, POLDIP3, POLE2, POLI,
POLR1D, POLR2I, POLR2J3, POLR3E, POM121, POMGNT1, POMT2, POPDC3, POR, POSTN, POU2F1, POU2F3, POU6F2, PPAN, PPARA, PPARGC1A, PPCDC, PPDPF, PPFIA3, PPFIA4, PPHLN1, PPIG, PPM1F, PPM1K, PPP1R10,
PPP1R12B, PPP1R14D, PPP1R15A, PPP1R2, PPP1R27, PPP1R3E, PPP1R8, PPP2CA, PPP2CB, PPP2R2A, PPP2R3A, PPP2R3B, PPP2R5B, PPP2R5C, PPP2R5E, PPP4R1, PPP4R4, PPP6R1, PPP6R3, PPT2, PPWD1, PRCD, PRDM1, PRDM16, PRDM2,
PRDX1, PRDX4, PRDX6, PRELID3B, PREPL, PRF1, PRG3, PRH1, PRIMPOL, PRKACB, PRKAG1, PRKAG2, PRKAR1A, PRKAR2A, PRKCH, PRKCZ, PRKD1, PRKD3, PRKRA, PRMT1, PRMT3, PRMT5, PRMT8, PROSER2, PROSER3,
PRP4K, PRPF18, PRPF19, PRPF38A, PRPF40A, PRPF40B, PRPF8, PRPS2, PRPSAP1, PRR12, PRR14L, PRR3, PRR4, PRR5, PRRC2C, PRRT3, PRSS16, PRSS22, PRSS23, PRSS3, PRSS55, PRSS8, PRXL2B, PRXL2C, PSAP,
PSCA, PSD4, PSKH2, PSMA1, PSMA3, PSMA5, PSMA6, PSMA7, PSMB5, PSMB6, PSMC1, PSMC2, PSMC3, PSMC4, PSMC5, PSMD1, PSMD10, PSMD11, PSMD2, PSMD4, PSMD6, PSMD8, PSMD9, PSMG1, PSMG2,
PSTPIP1, PSTPIP2, PTBP2, PTCD3, PTDSS2, PTGES3, PTGIR, PTGR3, PTH, PTH1R, PTK2, PTK2B, PTOV1, PTPN18, PTPN22, PTPN3, PTPN9, PTPRC, PTPRN, PTPRQ, PTPRS, PTRH1, PUM1, PUM2, PURB,
PUSL1, PVALB, PXMP4, PXYLP1, PYCR2, PYGL, PYGO1, PYURF, QARS1, QRICH1, QSER1, QTGAL, QTMAN, R3HCC1, R3HDM2, RAB11FIP4, RAB12, RAB2B, RAB31, RAB3GAP2, RAB40C, RAB4A, RAB5C, RAB5IF, RABEP1,
RABEP2, RABEPK, RABGAP1L, RABGGTA, RABGGTB, RABL6, RAC1, RAC3, RACGAP1, RACK1, RAD21L1, RAD23B, RAD50, RAD51B, RAD51D, RAD52, RAD9A, RALGAPA1, RALGDS, RALGPS2, RALY, RANBP1, RAP1GAP2, RAPGEF2, RAPGEF3,
RARS1, RARS2, RASAL1, RASAL2, RASAL3, RASSF1, RASSF2, RASSF3, RASSF4, RASSF7, RAVER2, RBBP4, RBBP7, RBBP8, RBBP9, RBFA, RBFOX1, RBFOX2, RBIS, RBKS, RBM17, RBM27, RBM28, RBM33, RBM38,
RBM41, RBM45, RBM6, RBMX2, RBMXL3, RBSN, RC3H1, RCBTB2, RCC1L, RCCD1, RCL1, RCOR3, REEP1, REEP3, REL, REPS1, RERE, RESF1, REV3L, REX1BD, RFC2, RFC5, RFESD, RFFL, RFK,
RFT1, RFWD3, RFX2, RFX4, RFX8, RFXAP, RGL2, RGP1, RGS12, RGS20, RGS22, RGS3, RGS5, RHAG, RHBDD1, RHBDD3, RHBDF1, RHCE, RHEB, RHOBTB1, RHOF, RHOG, RHOQ, RHOT1, RILP,
RIMS1, RIMS2, RIOK2, RIPOR3, RMC1, RMDN2, RMDN3, RMND5A, RMND5B, RNASE1, RNASEH1, RNASEH2B, RNASEL, RNF10, RNF11, RNF115, RNF130, RNF135, RNF139, RNF141, RNF145, RNF175, RNF187, RNF212B, RNF213,
RNF40, RNF5, RNF7, RNGTT, RNLS, ROBO3, ROM1, ROPN1, ROPN1L, ROR2, RORA, RP1, RPA3, RPAP1, RPAP3, RPL10, RPL13A, RPL18, RPL26, RPL26L1, RPL3L, RPL41, RPLP0, RPRD1A, RPS10,
RPS10-NUDT3, RPS14, RPS15, RPS6, RPS6KA1, RPS6KB1, RPS6KL1, RPS7, RPS8, RPSA, RPUSD3, RRAGC, RREB1, RRM1, RRN3, RRP1B, RSBN1L, RSPO2, RSPRY1, RSRC1, RSRC2, RSRP1, RTBDN, RTL6, RTL9,
RTN2, RTN4, RTN4RL1, RTRAF, RUFY3, RUNX1, RUSC1, RUSC2, RUSF1, RYR1, RYR2, S100A2, S100PBP, S100Z, SACK1E, SACS, SAE1, SAMD13, SAMD4B, SAMM50, SAR1A, SAT2, SAV1, SAXO5, SCAF11,
SCAND1, SCAND3, SCGB2B2, SCIN, SCMH1, SCML2, SCN10A, SCN1A, SCN1B, SCN2A, SCN8A, SCN9A, SCNM1, SCO2, SCP2, SCPEP1, SCRT2, SCYL3, SDC3, SDCBP2, SDF2, SDHAF1, SDHAF3, SDHB, SDK1,
SDS, SEC11C, SEC14L1, SEC14L2, SEC14L4, SEC14L5, SEC24C, SEC31A, SEC61A1, SEC61A2, SEC61G, SECISBP2, SECISBP2L, SELE, SELENOK, SELENOM, SELENOP, SELENOV, SELL, SEM1, SEMA3B, SEMA4A, SEMA4C, SENP6, SENP7,
SEPSECS, SEPTIN11, SEPTIN3, SEPTIN7, SEPTIN9, SERBP1, SERF2, SERGEF, SERINC2, SERPINB6, SERPING1, SESN1, SET, SETD1A, SETD3, SETD5, SETD7, SF3A2, SF3B3, SFMBT2, SFRP4, SFT2D1, SFT2D3, SFXN3, SFXN5,
SGK1, SGK2, SGMS1, SGSM3, SGTB, SH2D1A, SH2D2A, SH2D6, SH3BP1, SH3BP5, SH3RF2, SH3TC1, SH3YL1, SHARPIN, SHBG, SHC1, SHC4, SHCBP1, SHKBP1, SHLD2, SIAE, SIAH1, SIAH2, SIDT1, SIGLEC12,
SIGLECL1, SIKE1, SIN3A, SIN3B, SIPA1L1, SIRT2, SIRT3, SIRT7, SKAP2, SKIDA1, SKP1, SKP2, SLC11A2, SLC12A5, SLC12A6, SLC12A8, SLC12A9, SLC13A5, SLC16A10, SLC16A5, SLC16A6, SLC17A1, SLC18A1, SLC18B1, SLC1A4,
SLC20A1, SLC20A2, SLC22A15, SLC22A23, SLC25A12, SLC25A13, SLC25A16, SLC25A19, SLC25A27, SLC25A30, SLC25A36, SLC25A42, SLC25A46, SLC25A48, SLC26A1, SLC26A4, SLC26A7, SLC27A1, SLC29A1, SLC2A2, SLC2A8, SLC30A4, SLC30A5, SLC30A8, SLC30A9,
SLC34A1, SLC34A3, SLC35A3, SLC35B2, SLC35F3, SLC35F4, SLC35F5, SLC35G2, SLC35H1, SLC36A2, SLC36A4, SLC38A10, SLC38A6, SLC38A9, SLC39A13, SLC39A8, SLC3A2, SLC41A1, SLC41A2, SLC41A3, SLC43A1, SLC43A2, SLC44A2, SLC45A4, SLC48A1,
SLC4A2, SLC4A4, SLC5A12, SLC67A1, SLC67A2, SLC6A12, SLC6A15, SLC6A6, SLC7A11, SLC7A14, SLC7A6OS, SLC7A7, SLC7A8, SLC8A2, SLC8B1, SLC9A5, SLC9C2, SLCO1B3, SLCO2B1, SLCO6A1, SLFN12L, SLMAP, SLN, SLTM, SMAD2,
SMAP2, SMARCA2, SMARCC1, SMARCD1, SMARCD3, SMARCE1, SMCO4, SMG1, SMG7, SMIM13, SMIM20, SMIM3, SMKR1, SMO, SMOC1, SMOC2, SMOX, SMPD4, SMURF2, SMYD3, SNAP47, SNCA, SNCG, SND1, SNF8,
SNRPE, SNRPG, SNTA1, SNTG2, SNUPN, SNX1, SNX11, SNX12, SNX2, SNX24, SNX31, SNX5, SOD2, SON, SORBS2, SORBS3, SORCS1, SORT1, SOS1, SOX6, SOX7, SOX8, SP110, SP140L, SP8,
SPACA9, SPAG17, SPAG9, SPATA1, SPATA13, SPATA20, SPATA24, SPATA7, SPATA9, SPATC1, SPATS2, SPDYA, SPDYC, SPG11, SPG21, SPG7, SPHK2, SPIN1, SPIN2B, SPMIP4, SPON1, SPOPL, SPP1, SPPL2A, SPPL3,
SPRTN, SPSB2, SPTA1, SPTAN1, SPTBN2, SPTBN4, SPTY2D1, SQSTM1, SRBD1, SRD5A3, SREBF1, SREBF2, SRGAP1, SRGAP2, SRGAP3, SRI, SRP54, SRPK1, SRPK2, SRRM1, SRRM2, SRRM4, SRRM5, SRRT, SRSF11,
SRSF2, SRSF6, SRSF7, SS18L1, SSBP1, SSH1, SSPOP, SSR1, SSR3, SSUH2, SSX1, SSX2IP, SSX5, ST3GAL4, ST3GAL5, ST6GAL1, ST6GALNAC6, ST7, ST8SIA6, STAC2, STAG1, STAG2, STAG3, STARD10, STARD3,
STARD7, STARD9, STAT1, STAT5A, STAT6, STATH, STAU1, STAU2, STEAP1B, STIL, STIM1, STK10, STK16, STK3, STK31, STK32B, STK40, STKLD1, STMN1, STON2, STPG1, STRA6, STRBP, STRIP1, STRN4,
STT3A, STX16, STX16-NPEPL1, STX17, STX1A, STX2, STX5, STX7, STXBP1, STYK1, STYX, SUCLA2, SUCLG2, SULF1, SULT1A1, SULT1A2, SULT2B1, SUMO1, SUPT16H, SUPT20H, SUPT3H, SUSD1, SUV39H1, SUZ12, SV2B,
SV2C, SVIL, SVIP, SYCP2, SYMPK, SYNCRIP, SYNE1, SYNE2, SYNGAP1, SYNPO, SYNRG, SYPL1, SYT17, SYT3, SYTL2, SZRD1, SZT2, TAAR9, TACC1, TACC2, TACR2, TAF11, TAF12, TAF15, TAF1B,
TAF2, TAF3, TAFA2, TALDO1, TAMALIN, TANC1, TANGO2, TANGO6, TAOK2, TARDBP, TARS1, TAS2R39, TAT, TATDN1, TBC1D10B, TBC1D12, TBC1D14, TBC1D15, TBC1D20, TBC1D22A, TBC1D22B, TBC1D2B, TBC1D32, TBC1D4, TBC1D5,
TBC1D8, TBCB, TBCD, TBCK, TBK1, TBL1XR1, TBP, TBX4, TBXAS1, TCAF1, TCAIM, TCAP, TCEAL1, TCEANC, TCEANC2, TCF12, TCF4, TCF7, TCIM, TCN2, TCTN1, TDH, TDO2, TDP2, TDRD3,
TDRD9, TEAD1, TECR, TEF, TEFM, TENM4, TENT2, TENT4A, TENT4B, TENT5C, TERF1, TESK1, TET2, TEX10, TEX11, TEX13C, TEX14, TEX15, TEX19, TEX50, TFCP2L1, TFE3, TFEB, TFEC, TFG,
TFPI2, TGFB2, TGFBR1, TGFBR3, TGIF1, TGOLN2, THADA, THAP12, THAP2, THAP6, THAP8, THAP9, THRB, THY1, THYN1, TIAL1, TIAM2, TICAM1, TIE1, TIGD7, TIMM50, TIMM8B, TINAGL1, TINF2, TIPARP,
TIPIN, TJP2, TK2, TKFC, TKT, TLCD3A, TLCD4-RWDD3, TLE3, TLK1, TLK2, TLN2, TLR1, TLR5, TLR6, TLX1, TM2D2, TM2D3, TM6SF1, TM9SF4, TMBIM1, TMC1, TMC2, TMCC2, TMED1, TMED4,
TMEFF2, TMEM106A, TMEM107, TMEM116, TMEM120A, TMEM131L, TMEM135, TMEM138, TMEM140, TMEM144, TMEM14B, TMEM150B, TMEM164, TMEM167A, TMEM179B, TMEM18, TMEM209, TMEM212, TMEM216, TMEM218, TMEM236, TMEM243, TMEM245, TMEM248, TMEM259,
TMEM37, TMEM39B, TMEM40, TMEM41A, TMEM43, TMEM44, TMEM45B, TMEM59, TMEM67, TMEM87A, TMEM87B, TMIGD3, TMLHE, TMOD3, TMOD4, TMPO, TMPRSS11A, TMSB4X, TMT1A, TMX3, TNFAIP3, TNFAIP8, TNFRSF10B, TNFRSF21, TNFRSF8,
TNFSF10, TNFSF12, TNFSF14, TNNT1, TNPO1, TNPO2, TNRC18, TNRC6C, TNS1, TNS2, TNS4, TOMM22, TOMM40, TOMM5, TOP3A, TOR1AIP1, TOR1AIP2, TOR3A, TOX4, TP53, TP53BP1, TP53RK, TPD52, TPD52L1, TPGS2,
TPH2, TPM1, TPM4, TPRA1, TPRG1, TPSG1, TPT1, TRA2A, TRABD, TRABD2A, TRAC, TRAF4, TRAFD1, TRAJ17, TRAJ4, TRAJ5, TRAK1, TRAM2, TRAPPC14, TRAPPC2, TRAPPC2B, TRAPPC3L, TRAPPC8, TRAPPC9, TRAV40,
TRBV23-1, TRBV27, TRBV29-1, TRBV5-1, TREML2, TREML4, TREX1, TRHR, TRIM16, TRIM16L, TRIM2, TRIM22, TRIM27, TRIM3, TRIM35, TRIM38, TRIM41, TRIM45, TRIM47, TRIM67, TRIM69, TRIM7, TRIP10, TRIP6, TRMT1,
TRMT10B, TRMT2A, TRMT5, TRNAU1AP, TRO, TRPM2, TRPM7, TRPV2, TRUB2, TSC2, TSC22D1, TSC22D2, TSC22D3, TSC22D4, TSGA10, TSPAN13, TSPAN19, TSPAN33, TSR1, TSSC4, TSSK4, TTC16, TTC17, TTC22, TTC23,
TTC27, TTC29, TTC3, TTC32, TTC39A, TTC7A, TTI2, TTLL1, TTLL4, TTLL5, TTR, TTYH1, TUBA1B, TUBA1C, TUBA4A, TUBA4B, TUBAL3, TUBB, TUBB1, TUBB3, TULP4, TUSC3, TUT4, TUT7, TVP23A,
TVP23B, TWF1, TXN, TXNDC15, TXNDC5, TXNIP, TXNL1, TXNL4A, TXNRD1, TYMS, TYRO3, TYRP1, TYW1B, UACA, UBAP2, UBAP2L, UBASH3B, UBC, UBE2A, UBE2D3, UBE2D4, UBE2E1, UBE2E2, UBE2E3, UBE2I,
UBE2O, UBE2V1, UBE3A, UBE3D, UBE4B, UBIAD1, UBLCP1, UBN2, UBOX5, UBR3, UBR4, UBR7, UBXN6, UBXN8, UCHL5, UFSP1, UFSP2, UGCG, UGGT1, UGT3A2, UGT8, UIMC1, ULBP1, ULK1, UMAD1,
UNC13B, UNC5CL, UNC80, UNK, UNKL, UPF1, UPF3A, UPK3BL1, UPP1, UQCR11, UQCRH, URB2, UROS, USF1, USP10, USP15, USP24, USP3, USP31, USP32, USP36, USP44, USP46, USP47, USP48,
USP49, USP50, USP7, USP8, UTP11, UTP15, UTP18, UTP4, UTP6, UTRN, UXS1, VAC14, VAMP1, VANGL1, VASP, VAV3, VCP, VCPIP1, VDAC1, VDAC2, VDR, VEZT, VILL, VIM, VIRMA,
VMP1, VPS11, VPS13A, VPS13B, VPS26B, VPS33B, VPS36, VPS53, VPS54, VPS8, VRK2, VSIG1, VSIG10L, VSIG8, VSTM5, VWA7, WAPL, WARS2, WASHC4, WASL, WBP11, WBP2NL, WBP4, WDFY1, WDFY2,
WDFY3, WDR1, WDR11, WDR19, WDR27, WDR33, WDR36, WDR41, WDR47, WDR48, WDR59, WDR62, WDR74, WDR77, WDR81, WDR89, WHR1, WHRN, WIPF1, WIPF3, WNK1, WRAP53, WRN, WRNIP1, WTAP,
WWOX, WWP2, WWTR1, XIRP1, XIRP2, XPA, XPNPEP1, XPO6, XRCC1, XRCC6, XRRA1, YAF2, YJU2, YJU2B, YKT6, YLPM1, YPEL5, YTHDC1, YTHDC2, YWHAG, YWHAQ, YWHAZ, YY1AP1, ZBED5, ZBTB11,
ZBTB14, ZBTB16, ZBTB17, ZBTB20, ZBTB32, ZBTB35, ZBTB38, ZBTB48, ZBTB7C, ZC3H6, ZC3H7A, ZCCHC14, ZCCHC24, ZCCHC7, ZDHHC13, ZDHHC14, ZDHHC2, ZEB2, ZFAND1, ZFAND3, ZFAND5, ZFAND6, ZFAT, ZFP30, ZFP36,
ZFP69B, ZFPM2, ZFYVE26, ZHX2, ZMAT1, ZMAT4, ZMYND10, ZMYND19, ZMYND8, ZNF133, ZNF143, ZNF165, ZNF19, ZNF200, ZNF212, ZNF219, ZNF221, ZNF222, ZNF227, ZNF235, ZNF24, ZNF254, ZNF263, ZNF275, ZNF280B,
ZNF285, ZNF296, ZNF3, ZNF304, ZNF311, ZNF316, ZNF326, ZNF335, ZNF33B, ZNF343, ZNF354A, ZNF354B, ZNF358, ZNF383, ZNF394, ZNF397, ZNF398, ZNF407, ZNF408, ZNF410, ZNF415, ZNF429, ZNF432, ZNF436, ZNF441,
ZNF451, ZNF470, ZNF48, ZNF490, ZNF500, ZNF529, ZNF534, ZNF543, ZNF546, ZNF57, ZNF575, ZNF580, ZNF581, ZNF584, ZNF587B, ZNF589, ZNF592, ZNF608, ZNF613, ZNF615, ZNF638, ZNF639, ZNF641, ZNF668, ZNF675,
ZNF684, ZNF688, ZNF689, ZNF699, ZNF7, ZNF703, ZNF705A, ZNF706, ZNF711, ZNF74, ZNF740, ZNF75A, ZNF770, ZNF771, ZNF783, ZNF837, ZNF84, ZNF846, ZNF862, ZNF891, ZNFX1, ZP1, ZPR1, ZSCAN21, ZSCAN30,
ZSCAN31, ZSWIM5, ZWILCH, ZZEF1, ZZZ3
